Organism: Mus musculus
Source: miEAA, NPInter mature

microRNAs (39):
- mmu-miR-1192
- mmu-miR-141-3p
- mmu-miR-144-3p
- mmu-miR-181a-5p
- mmu-miR-181b-5p
- mmu-miR-181c-5p
- mmu-miR-181d-5p
- mmu-miR-186-5p
- mmu-miR-194-5p
- mmu-miR-1970
- mmu-miR-200a-3p
- mmu-miR-200c-3p
- mmu-miR-216b-5p
- mmu-miR-23a-3p
- mmu-miR-23b-3p
- mmu-miR-297a-3p
- mmu-miR-297b-3p
- mmu-miR-297c-3p
- mmu-miR-338-3p
- mmu-miR-429-3p
- mmu-miR-466a-3p
- mmu-miR-466b-3p
- mmu-miR-466c-3p
- mmu-miR-466d-3p
- mmu-miR-466e-3p
- mmu-miR-467a-3p
- mmu-miR-467b-3p
- mmu-miR-467d-3p
- mmu-miR-467e-3p
- mmu-miR-467g
- mmu-miR-495-3p
- mmu-miR-669f-3p
- mmu-miR-669m-3p
- mmu-miR-692
- mmu-miR-697
- mmu-miR-742-3p
- mmu-miR-758-3p
- mmu-miR-802-5p
- mmu-miR-871-5p

microRNA set: Pcnp
